regulation of vascular endothelial growth factor production
Canis lupus familiaris, Gene Ontology annotations

Any process that modulates the frequency, rate, or extent of production of vascular endothelial growth factor.

Identifier: GO:0010574
Parent terms: is a regulation of cytokine production
Regulates: regulates vascular endothelial growth factor production
Child terms with annotated genes: positive regulation of vascular endothelial growth factor production (19); negative regulation of vascular endothelial growth factor production (1)
Aspect: biological process
Evidence codes: IEA electronic annotation

Genes annotated directly (2):
- CCR2 (C-C motif chemokine receptor 2): involved in, IEA
- IL6 (interleukin 6): involved in, IEA

Further genes annotated to more specific terms (19):
- ARNT (aryl hydrocarbon receptor nuclear translocator)
- ATF4 (activating transcription factor 4)
- BRCA1 (BRCA1 DNA repair associated)
- C3 (complement C3)
- C3AR1 (complement C3a receptor 1)
- C5 (complement C5)
- C5AR1 (complement C5a receptor 1)
- CCBE1 (collagen and calcium binding EGF domains 1)
- CXCL17 (C-X-C motif chemokine ligand 17)
- EIF2AK3 (eukaryotic translation initiation factor 2 alpha kinase 3)
- GATA4 (GATA binding protein 4)
- HIF1A (hypoxia inducible factor 1 subunit alpha)
- HPSE (heparanase)
- IL1B (interleukin 1 beta)
- ISL1 (ISL LIM homeobox 1)
- RELA (RELA proto-oncogene, NF-kB subunit)
- SARS1 (seryl-tRNA synthetase 1)
- SULF1 (sulfatase 1)
- SULF2 (sulfatase 2)
